PD217264
Homo sapiens, Probes & Drugs

Targets (5):
- CA12 (carbonic anhydrase 12): biochemical pActivity 7.97
- CA2 (carbonic anhydrase 2): biochemical pActivity 7.5
- CA9 (carbonic anhydrase 9): biochemical pActivity 7.9
- CA1 (carbonic anhydrase 1): biochemical pActivity 6.34
- CA7 (carbonic anhydrase 7): biochemical pActivity 7.06
